Organism: Homo sapiens
Source: Enrichr library ChEA 2022 (part 1 of 2)
Set type: target genes near binding peaks of a transcription factor in ChIP experiments
Resource: https://maayanlab.cloud/chea3/

Genes (3825):
A1BG, A2ML1, AAK1, AARSD1, AASDHPPT, AASS, AATF, ABCA5, ABCB10, ABCB8, ABCC10, ABCC3, ABCC5, ABCF1, ABCF3, ABCG1, ABHD10, ABHD11, ABHD12, ABHD14B, ABHD16A, ABHD6, ABRACL, ABRAXAS1, ABT1,
ACACA, ACAD10, ACAD11, ACAD8, ACAD9, ACADL, ACAP2, ACO2, ACOT1, ACOT13, ACOT7, ACOT9, ACOX3, ACSL1, ACSL3, ACSL5, ACSM1, ACTB, ACTN4, ACTR3, ACTR6, ACVR2B, ACYP2, ADAM10, ADAM17,
ADAM28, ADAM9, ADAMTS18, ADAMTS9, ADAMTSL1, ADAR, ADARB2, ADAT2, ADCK1, ADCK5, ADCY7, ADD3, ADGRF3, ADGRG1, ADGRG6, ADGRG7, ADGRV1, ADH1C, ADI1, ADIPOQ, ADIPOR2, ADPGK, ADPRHL1, ADPRM, ADRB1,
ADRB2, ADSS2, AEN, AFDN, AFF3, AFF4, AFMID, AGBL3, AGK, AGPAT1, AGPAT5, AGR2, AGR3, AGT, AGTPBP1, AHCY, AHCYL2, AHI1, AHNAK, AHR, AHSA1, AIG1, AIMP2, AK7, AKAP1,
AKAP10, AKAP12, AKAP13, AKAP3, AKAP7, AKAP9, AKR1D1, AKT2, AKTIP, ALAS1, ALCAM, ALDH3A2, ALDH3B2, ALDH4A1, ALDOA, ALG10, ALG10B, ALG14, ALG2, ALG3, ALG6, ALKBH3, ALMS1, ALPK1, ALS2,
AMACR, AMBRA1, AMDHD2, AMER1, AMN1, AMTN, AMZ2, ANAPC10, ANAPC11, ANAPC13, ANAPC2, ANAPC5, ANAPC7, ANG, ANGEL1, ANGEL2, ANK1, ANK3, ANKMY1, ANKRA2, ANKRD10, ANKRD11, ANKRD12, ANKRD17, ANKRD22,
ANKRD28, ANKRD40, ANKRD40CL, ANKRD50, ANKRD54, ANKS3, ANKUB1, ANO6, ANP32E, ANTXR2, ANXA1, ANXA11, ANXA2, ANXA2R, ANXA5, AP1S1, AP2M1, AP3B1, AP3M2, AP4S1, AP5S1, APC, APEH, APEX1, APIP,
APLP2, APOD, APOO, APP, APPBP2, AQP11, AR, ARAP2, ARB2A, ARF1, ARF4, ARF6, ARFGAP2, ARFGAP3, ARFGEF1, ARFGEF2, ARFRP1, ARG1, ARG2, ARHGAP1, ARHGAP17, ARHGAP18, ARHGAP24, ARHGAP32, ARHGAP6,
ARHGDIA, ARHGEF10, ARHGEF10L, ARHGEF26, ARHGEF28, ARHGEF37, ARHGEF38, ARHGEF7, ARHGEF9, ARID1A, ARID1B, ARID5B, ARIH1, ARIH2, ARL16, ARL2BP, ARL4A, ARL6IP6, ARMC1, ARMC5, ARMC8, ARMH4, ARRDC1, ARRDC3, ARSK,
ART1, ART4, ASAH1, ASB7, ASB8, ASCL4, ASNSD1, ASPH, ASPSCR1, ASTE1, ASXL1, ASXL2, ATAD2, ATAD5, ATF1, ATF2, ATF3, ATF4, ATF6, ATF7IP, ATG10, ATG14, ATG4C, ATG5, ATG7,
ATIC, ATL1, ATL2, ATL3, ATN1, ATOH8, ATP2A2, ATP2B4, ATP2C1, ATP5MC1, ATP5MC2, ATP5MF-PTCD1, ATP5PO, ATP6V0A1, ATP6V0A4, ATP6V0C, ATP6V0D1, ATP6V0E1, ATP6V1B2, ATP6V1C1, ATP6V1D, ATP6V1F, ATP6V1G1, ATP6V1H, ATP8B1,
ATP8B4, ATR, ATRAID, ATRN, ATRNL1, ATXN2, ATXN3, ATXN7L1, ATXN7L3B, AUP1, AUTS2, AXIN2, AZIN1, B2M, B3GALT4, B3GNT5, B4GALT1, B4GALT4, B9D1, BABAM2, BACE2, BAG6, BAIAP2, BAIAP2L1, BANK1,
BAP1, BARD1, BASP1, BATF, BAZ1B, BAZ2A, BAZ2B, BBS9, BBX, BCAM, BCAP29, BCAR1, BCAR3, BCAS1, BCAS2, BCAS3, BCCIP, BCKDHA, BCL2L1, BCL2L11, BCL2L13, BCL2L2-PABPN1, BCL3, BCL6, BCL9,
BCLAF1, BDH1, BDP1, BEST3, BFAR, BFSP1, BHLHE40, BICDL1, BIRC2, BIRC3, BIRC6, BLNK, BLOC1S4, BMF, BMI1, BMP4, BMPR1B, BNIP1, BNIP2, BNIP3, BOC, BOD1, BOLA1, BORCS7, BPNT1,
BRCA1, BRD10, BRD2, BRF1, BRI3, BRMS1, BRMS1L, BROX, BRPF1, BRWD1, BSG, BTAF1, BTBD7, BTBD8, BTG1, BTN2A2, BTN3A2, BUD13, BUD23, BYSL, C1D, C1QTNF1, C1QTNF6, C1S, C2CD3,
C2CD5, C4BPB, CA13, CAAP1, CAB39L, CABIN1, CACFD1, CACUL1, CADPS2, CALD1, CALM1, CALR3, CAMK2D, CAMKK2, CAMSAP2, CANT1, CAPN10, CAPN2, CAPN7, CAPN8, CAPN9, CAPRIN2, CAPZA2, CARD14, CARMIL1,
CARS2, CASC3, CASD1, CASK, CASP8, CAST, CASTOR1, CASZ1, CATSPERB, CATSPERE, CAV2, CBFA2T2, CBLB, CBLL1, CBR1, CBX1, CBX3, CBX4, CBX5, CBX8, CC2D1B, CCAR1, CCAR2, CCDC117, CCDC12,
CCDC125, CCDC127, CCDC159, CCDC167, CCDC186, CCDC191, CCDC47, CCDC50, CCDC59, CCDC6, CCDC66, CCDC68, CCDC71L, CCDC82, CCDC85C, CCDC86, CCDC88A, CCDC9, CCDC90B, CCM2, CCN1, CCN4, CCNA2, CCNE2, CCNG2,
CCNI, CCNK, CCNL1, CCNT1, CCSER1, CCSER2, CCT8, CD164, CD302, CD320, CD46, CD47, CD55, CD58, CD63, CD82, CD8A, CD9, CD99, CDAN1, CDC42BPB, CDC42EP1, CDC42EP4, CDC50B, CDC5L,
CDC6, CDC7, CDC73, CDCA2, CDCA5, CDCA7, CDH26, CDHR3, CDIPT, CDK10, CDK14, CDK16, CDK17, CDK19, CDK2AP2, CDK4, CDK5RAP1, CDK6, CDK8, CDKAL1, CDKL1, CDKL3, CDKN1A, CDKN1B, CDKN2B,
CDON, CDS1, CDV3, CDYL, CEBPD, CELSR3, CEMIP2, CENPF, CENPM, CENPO, CENPS-CORT, CEP126, CEP135, CEP41, CEP57L1, CERS4, CERS6, CERT1, CES4A, CETN3, CFAP298, CFAP36, CFAP410, CFAP45, CFAP61,
CFAP69, CFAP99, CFDP1, CFLAR, CGGBP1, CGRRF1, CHAMP1, CHCHD3, CHCHD4, CHD1L, CHD3, CHD9, CHEK1, CHERP, CHKA, CHMP2B, CHMP4C, CHMP6, CHMP7, CHN2, CHP1, CHRAC1, CHRNA2, CHSY1, CHTOP,
CIAO2B, CIAO3, CIB1, CIB3, CIPC, CIRBP, CISD1, CISD2, CISD3, CITED2, CITED4, CKAP4, CKLF-CMTM1, CKS1B, CKS2, CLCF1, CLCN3, CLCN5, CLCN7, CLDN10, CLDN12, CLDN23, CLDN3, CLDN4, CLDN8,
CLDND1, CLHC1, CLIC4, CLN3, CLN5, CLN8, CLNK, CLOCK, CLPTM1, CLPX, CLSTN1, CLTA, CLTC, CMC1, CMC2, CMSS1, CMTM4, CMTR1, CNBP, CNDP2, CNGA1, CNIH1, CNKSR2, CNKSR3, CNOT10,
CNOT11, CNOT12, CNOT4, CNOT6L, CNOT8, CNP, CNPPD1, CNPY4, CNST, CNTLN, CNTNAP4, CNTRL, COA4, COA6, COA7, COASY, COBLL1, COG7, COIL, COL14A1, COL21A1, COL28A1, COL9A3, COLEC11, COMMD8,
COMMD9, COP1, COPB1, COPB2, COPG1, COPRS, COPS5, COPS6, COPS7A, COQ10A, COQ10B, COQ5, COQ6, COQ7, COQ8A, COQ8B, CORO2A, COX11, COX16, COX17, COX20, COX6A1, COX6C, COX7A2L, COXFA4,
CP, CPEB3, CPNE3, CPOX, CPPED1, CPSF1, CPSF4, CPT1A, CRACR2B, CRBN, CRCP, CREB3, CREB5, CREBL2, CREBRF, CRIP2, CRISP3, CRISPLD1, CRKL, CRLS1, CRTAP, CRTC1, CRY2, CRYZL1, CSGALNACT1,
CSK, CSNK1A1, CSNK1A1L, CSNK1G2, CSRNP1, CSRNP2, CSRP1, CSTF1, CTBP2, CTCF, CTDP1, CTDSP2, CTNNB1, CTNNBL1, CTNND1, CTSB, CTSD, CTSL, CTXN3, CUEDC1, CUL3, CUL4B, CUTC, CWF19L1, CXADR,
CXCL17, CXCL8, CXCL9, CYBC1, CYCS, CYP20A1, CYP27A1, CYP2R1, CYP3A43, CYP4A11, CYP4F12, CYP4F8, CYP51A1, CYP7B1, CYREN, CYSLTR1, CYSTM1, CYTH1, CYTH2, CYTIP, DAAM1, DAB2IP, DAD1, DAG1, DAPK3,
DARS1, DARS2, DAZAP1, DAZAP2, DBF4, DBF4B, DBP, DCAF1, DCAF4, DCAF8, DCK, DCLK2, DCP1B, DCPS, DCSTAMP, DCTN6, DCUN1D2, DCUN1D3, DCXR, DDB1, DDB2, DDHD1, DDIT3, DDIT4, DDR1,
DDRGK1, DDX17, DDX23, DDX3X, DDX41, DDX5, DDX52, DDX56, DDX59, DEAF1, DECR1, DEDD2, DEFB132, DEFB134, DEGS1, DEK, DENND2B, DENND3, DENND4A, DENND4C, DENND6A, DEPP1, DEPTOR, DESI2, DFFB,
DGCR8, DGUOK, DHDDS, DHFR2, DHRS12, DHRS3, DHRS7, DHRS7B, DHRS9, DHTKD1, DHX16, DHX30, DHX36, DHX9, DIAPH1, DIAPH3, DICER1, DIO2, DIP2B, DIPK2A, DIS3L2, DLD, DLG4, DLG5, DLX2,
DLX5, DMAC2L, DMC1, DMTF1, DMXL2, DNA2, DNAAF1, DNAAF5, DNAH12, DNAH14, DNAH5, DNAH7, DNAH8, DNAJA1, DNAJA2, DNAJA3, DNAJA4, DNAJB1, DNAJB2, DNAJB9, DNAJC10, DNAJC12, DNAJC13, DNAJC16, DNAJC19,
DNAJC2, DNAJC25, DNAJC3, DNAJC5B, DNAL1, DNASE2B, DNER, DNHD1, DNM1L, DNMBP, DNMT1, DNPEP, DOCK4, DONSON, DOP1B, DPH3, DPP8, DPY19L1, DPY19L4, DR1, DRC9, DRG1, DRG2, DSN1, DSP,
DSTN, DSTYK, DTL, DTNA, DTNBP1, DTX3L, DUSP1, DUSP10, DUSP15, DUSP16, DUSP19, DUSP22, DUSP3, DUSP6, DUSP7, DYNC1I2, DYNC1LI1, DYNLRB1, DYNLRB2, DYNLT1, DYRK1A, E2F3, E4F1, EARS2, EBAG9,
EBPL, ECH1, ECI2, ECT2, ECT2L, EDEM1, EDN2, EEA1, EEF1AKMT1, EEF1D, EEF2K, EEPD1, EFHB, EFNA1, EFNA3, EFNB1, EFNB2, EFTUD2, EGFR, EGLN2, EGR1, EHD4, EHF, EID1, EIF1,
EIF2A, EIF2AK1, EIF2AK2, EIF2AK3, EIF2AK4, EIF2B4, EIF2B5, EIF2D, EIF2S2, EIF2S3, EIF3B, EIF3D, EIF3E, EIF3H, EIF3K, EIF3L, EIF4A2, EIF4A3, EIF4B, EIF4E, EIF4EBP1, EIF4EBP3, EIF4ENIF1, EIF4G1, EIF4H,
EIF5, EIF5B, EIPR1, ELF2, ELF3, ELF5, ELK4, ELL2, ELOC, ELOF1, ELOVL5, ELOVL7, ELP2, ELP3, ELP4, ELP6, EMC2, EMC4, EMG1, EML4, EML6, EMP1, EMSY, ENAH, ENDOD1,
ENO4, ENPP4, ENPP5, ENTPD4, ENTPD5, ENTPD6, EP400, EPB41L1, EPDR1, EPHA6, EPHX1, EPHX2, EPN1, EPN2, EPN3, EPRS1, EPS15L1, EPS8, EPS8L2, ERBB2, ERBB3, ERBB4, ERBIN, ERC1, ERCC5,
ERG28, ERGIC1, ERGIC2, ERI1, ERICH6, ERLIN1, ERLIN2, ERMARD, ERO1A, ERP29, ERRFI1, ERV3-1, ESCO2, ESF1, ESR1, ESRP1, ESRP2, ESRRG, ESYT2, ETFA, ETFBKMT, ETFRF1, ETS2, ETV4, ETV5,
EVA1C, EVPL, EWSR1, EXOC2, EXOC5, EXOC6, EXOC8, EXOG, EXOSC2, EXOSC8, EXOSC9, EXPH5, EXTL3, EYA2, EZH1, F13A1, F2, F2RL1, F5, FA2H, FAAH2, FAAP20, FADD, FAF1, FAH,
FAM107A, FAM107B, FAM111A, FAM120A, FAM120B, FAM133B, FAM13A, FAM151B, FAM161A, FAM162A, FAM167A, FAM168B, FAM174B, FAM177A1, FAM177B, FAM180A, FAM184B, FAM185A, FAM216A, FAM220A, FAM222A, FAM227B, FAM228B, FAM234B, FAM3B,
FAM3C, FAM3D, FAM43A, FAM47E, FAM53B, FAM53C, FAM76B, FAM81B, FAM8A1, FANCA, FANCI, FAR1, FAR2, FARSB, FAS, FASN, FASTKD2, FASTKD4, FAXC, FBXL13, FBXL18, FBXL19, FBXL20, FBXL5, FBXO11,
FBXO22, FBXO25, FBXO32, FBXO33, FBXO38, FBXO46, FBXO48, FBXO5, FBXO7, FBXO9, FBXW4, FCHO2, FCHSD2, FDFT1, FDXR, FEM1B, FERMT2, FEZF1, FFAR2, FGD4, FGL2, FIS1, FITM2, FKBP10, FKBP14,
FKBP15, FKBP4, FKBP5, FKBP9, FKBPL, FLNB, FLOT1, FMN1, FMO4, FN3KRP, FNBP1, FNDC3A, FNDC3B, FNTA, FNTB, FOS, FOSL2, FOXJ3, FOXK2, FOXN2, FOXO3, FOXP1, FOXP2, FOXRED2, FRAS1,
FRAT1, FRAT2, FRK, FRMD4B, FRMPD2, FRRS1, FRS2, FSIP2, FTO, FUCA2, FUS, FUT1, FUT4, FUT8, FUZ, FXR1, FXR2, FYB1, FYB2, FYCO1, FYRD1, FZD1, FZD5, G2E3, G3BP2,
G6PC3, GAB1, GABARAPL1, GABPA, GABPB1, GABRB3, GALE, GALK2, GALNT10, GALNT18, GALNT3, GALT, GAPDH, GAPDHS, GAR1, GART, GAS2L1, GASK1B, GATAD1, GATC, GBE1, GCDH, GCH1, GCLC, GCNT2,
GCSAML, GDPD1, GDPD3, GEMIN2, GEMIN5, GEN1, GET4, GFER, GFM1, GGACT, GGCX, GGNBP2, GGPS1, GHRHR, GIGYF2, GINM1, GINS2, GIPC1, GLB1, GLB1L, GLB1L2, GLI3, GLIS3, GLMP, GLO1,
GLOD5, GLRX2, GLS, GLUD1, GLUL, GLYATL1, GLYR1, GMFB, GMPR, GNA13, GNAL, GNB1L, GNB2, GNG5, GNL3, GNMT, GNPDA2, GNPNAT1, GNPTAB, GNRH1, GOLGA1, GOLGA4, GOLGA5, GOLGA7, GOLGB1,
GOLIM4, GOLPH3, GOLPH3L, GORASP2, GOSR2, GOT1, GP2, GPAA1, GPAM, GPANK1, GPAT4, GPATCH1, GPATCH11, GPATCH8, GPBP1, GPBP1L1, GPCPD1, GPD1L, GPD2, GPHN, GPLD1, GPR108, GPR160, GPR180, GPR87,
GPRC5A, GPRC5C, GPT2, GPX1, GPX5, GRAMD1A, GRAMD1C, GRB2, GRB7, GREB1, GRHL1, GRHL2, GRIP1, GSE1, GSK3A, GSK3B, GSPT1, GSR, GSS, GSTA3, GSTP1, GTF2A1, GTF2B, GTF2E2, GTF2H1,
GTF2H4, GTF3A, GTF3C2, GTPBP1, GTPBP10, GTPBP8, GUCY1A1, GUF1, GULP1, GXYLT1, GZF1, H1-10, H2AC21, H2AZ2, H2BC11, H2BC21, H2BC4, H2BC5, H3-3B, H4C11, H4C2, H4C3, H4C5, H4C8, HACD3,
HACL1, HADH, HAGH, HAT1, HAX1, HBEGF, HBP1, HBS1L, HCAR1, HCFC2, HDAC1, HDAC4, HDAC5, HDHD5, HDLBP, HEATR6, HEBP2, HECTD1, HECTD2, HEG1, HELB, HELLS, HELZ, HEMK1, HEMK2,
HEPACAM2, HEPH, HERC5, HERPUD1, HERPUD2, HES1, HEXIM1, HEXIM2, HGD, HGSNAT, HIBADH, HIBCH, HID1, HIF1A, HIF3A, HIGD1A, HIKESHI, HILPDA, HINT1, HIPK3, HIRA, HIRIP3, HIVEP1, HK1, HLCS,
HLTF, HMCES, HMGA1, HMGB1, HMGCR, HMGCS2, HMGN1, HMGN3, HMGXB3, HMOX2, HNF4G, HNMT, HNRNPA3, HNRNPD, HNRNPF, HNRNPH1, HNRNPH3, HNRNPL, HNRNPM, HNRNPU, HNRNPUL1, HNRNPUL2, HOMER1, HOOK2, HOOK3,
HOPX, HOXA10, HOXA11, HOXA9, HOXB13, HOXB9, HOXC4, HOXC9, HOXD8, HP1BP3, HPCAL1, HPGDS, HPN, HPS3, HPS4, HRCT1, HS3ST1, HSCB, HSD11B2, HSH2D, HSP90AA1, HSPA13, HSPA1B, HSPA9, HSPB1,
HSPBAP1, HSPE1-MOB4, HSPH1, HUS1, HYAL3, HYKK, HYPK, IAPP, IARS2, IBA57, ICA1, ICA1L, ICOS, ICOSLG, IDE, IDH1, IDH3B, IFNAR1, IFNE, IFNGR1, IFRD1, IFRD2, IFT140, IFT172, IFT22,
IFT38, IFT43, IFT46, IFT70A, IFT70B, IFT74, IFT80, IGF2BP3, IGF2R, IGSF8, IGSF9, IKBKB, IKZF2, IL13RA1, IL17RC, IL1RAPL1, IL20RA, IL22RA2, IMMP2L, IMMT, IMPACT, IMPDH1, ING1, ING3, INMT,
INO80, INPP4B, INTS1, INTS10, INTS2, INTS4, INTS5, INTS6, INTS7, IP6K1, IPO11, IPO4, IQCN, IQSEC1, IQUB, IRF1, IRF2, IRF2BPL, IRF3, IRF6, IRGQ, ISCU, ISG20, ISOC1, ISX,
ISY1-RAB43, ITFG1, ITFG2, ITGB2, ITGB5, ITGB8, ITM2B, ITPKB, ITPR3, ITPRIP, ITPRIPL2, ITSN1, IVD, IVNS1ABP, IWS1, JADE1, JAK2, JARID2, JAZF1, JDP2, JMJD1C, JMJD4, JMJD6, JMJD7, JMY,
JPT2, JUN, JUND, JUP, KANK1, KANSL1, KANSL1L, KANSL3, KAT2B, KAT5, KAT6A, KAT6B, KAT7, KAT8, KATNA1, KATNAL1, KAZALD1, KBTBD11, KBTBD2, KCNRG, KCNU1, KCNV1, KCTD13, KCTD3, KCTD5,
KCTD7, KDELR2, KDM1B, KDM2A, KDM2B, KDM3A, KDM5A, KDM5B, KDM5C, KDM6A, KDM8, KIAA0040, KIAA0319, KIAA0825, KIAA1217, KIAA1586, KIAA1671, KIF13B, KIF16B, KIF20A, KIF21A, KIF22, KIF23, KIF26B, KIF2A,
KIFBP, KIT, KLC1, KLF10, KLF13, KLF15, KLF3, KLF4, KLF5, KLF6, KLF7, KLF9, KLHDC10, KLHDC2, KLHDC4, KLHL12, KLHL18, KLHL2, KLHL24, KLHL38, KLHL41, KLHL5, KLHL8, KLHL9, KLK2,
KLLN, KMT2A, KMT5A, KPNA1, KPNA2, KPNA3, KPNB1, KRAS, KREMEN1, KRIT1, KRT10, KRT15, KRT2, KRT4, KRT8, KRT80, KRTAP13-2, KRTAP20-4, KRTAP27-1, KRTAP3-1, KRTAP5-7, KRTAP9-6, KXD1, LACTB2, LAD1,
LAMB3, LAMC1, LAMP1, LAMTOR1, LAMTOR3, LANCL2, LAPTM4A, LARGE2, LARP1, LARP1B, LARP7, LAS1L, LATS1, LATS2, LCA5L, LCMT1, LCMT2, LCN2, LCORL, LCP1, LDAH, LDHA, LEMD2, LEMD3, LFNG,
LGALS8, LHFPL3, LIFR, LIG1, LIG4, LIMA1, LIMCH1, LIMD1, LIMK2, LIMS1, LIN54, LIN7B, LIPA, LIPT2, LLGL2, LMAN2L, LMNB1, LMNTD1, LMO4, LMO7, LMOD3, LNP1, LNPEP, LNPK, LNX1,
LOC391322, LONP1, LONRF1, LPCAT3, LPP, LPXN, LRATD2, LRCH3, LRCH4, LRIG1, LRIG3, LRP10, LRP11, LRP12, LRRC14, LRRC14B, LRRC23, LRRC26, LRRC31, LRRC36, LRRC56, LRRC58, LRRC75B, LRRFIP2, LRRIQ1,
LSG1, LSM1, LSM14B, LSM2, LSM3, LSM4, LSM6, LSM8, LSMEM1, LSR, LSS, LTA4H, LTBP1, LTBP3, LTBR, LTN1, LTO1, LUC7L2, LUC7L3, LUM, LYN, LYPLA1, LYPLAL1, LYRM1, LYSMD1,
LYST, LZTFL1, LZTR1, MAB21L3, MACC1, MACROD1, MACROH2A1, MAD2L1, MAD2L1BP, MADD, MAFF, MAFG, MAGED2, MAGI1, MALL, MAML3, MANBA, MANF, MAP2K3, MAP2K6, MAP2K7, MAP3K1, MAP3K13, MAP3K14, MAP3K19,
MAP3K21, MAP3K4, MAP3K5, MAP3K6, MAP3K7CL, MAP4, MAP4K4, MAP7, MAP7D2, MAP9, MAPK6, MARCHF10, MARCHF8, MARK1, MARK3, MARS2, MARVELD2, MAST2, MAST4, MAT2B, MATR3, MAX, MAZ, MB, MBD1,
MBD6, MBLAC1, MBNL2, MBOAT2, MBTPS1, MC1R, MCCC1, MCCC2, MCEE, MCF2L2, MCM7, MCM8, MCMDC2, MCOLN1, MCTP1, MDFIC, MDH1, MDK, MDM2, MDM4, MECOM, MED12L, MED15, MED16, MED23,
MED24, MED26, MED30, MEF2A, MEF2D, MEGF8, MEMO1, MEPCE, MESP1, MESP2, MEST, METAP2, METTL17, METTL26, METTL9, MEX3B, MFAP1, MFN1, MFSD1, MFSD11, MFSD12, MFSD6, MFSD8, MGA, MGAT1,
MGAT5, MGME1, MGRN1, MGST2, MGST3, MIA2, MIA3, MICAL2, MICAL3, MICOS13, MICU1, MICU2, MID1IP1, MIDN, MIF, MINDY2, MIOS, MIPEP, MIPOL1, MIS18A, MIS18BP1, MITD1, MITF, MKKS, MKLN1,
MKNK2, MKRN1, MKS1, MLEC, MLF1, MLF2, MLH1, MLH3, MLIP, MLLT3, MLPH, MLST8, MLYCD, MMAA, MMAB, MMADHC, MMP20, MMS19, MMUT, MNX1, MOB3A, MOB4, MOCS3, MOGAT2, MOK,
MON1A, MON2, MORC3, MORF4L1, MORN3, MOSPD3, MPC1, MPC2, MPDU1, MPDZ, MPHOSPH6, MPLKIP, MPZL2, MRFAP1, MROH9, MRPL1, MRPL11, MRPL14, MRPL15, MRPL19, MRPL22, MRPL24, MRPL34, MRPL35, MRPL4,
MRPL40, MRPL42, MRPL44, MRPL45, MRPL48, MRPL54, MRPL58, MRPS14, MRPS16, MRPS18A, MRPS18B, MRPS23, MRPS25, MRPS26, MRPS28, MRPS35, MRPS5, MRS2, MRTFB, MRTO4, MS4A6E, MSANTD2, MSH2, MSI2, MSL2,
MSLN, MSRA, MT1A, MT1X, MTA3, MTAP, MTBP, MTCH1, MTCH2, MTERF4, MTF2, MTHFD1, MTHFD1L, MTHFD2L, MTHFR, MTHFS, MTIF3, MTMR14, MTMR2, MTMR3, MTMR9, MTPAP, MTREX, MTRF1L, MTUS1,
MUC1, MUC15, MVD, MXD1, MXD4, MXI1, MYBL1, MYCBP2, MYL12B, MYL5, MYLK, MYLK3, MYNN, MYO10, MYO15B, MYO18A, MYO1B, MYO1E, MYO5C, MYPN, MYPOP, MYRIP, MYZAP, MZF1, MZT2B

Gene set: FOXA1 33576154 ChIP-Seq Human Lung ProstateCancer
Study: PMID:33576154
